# Onchocerciasis

Organism: Homo sapiens
Source: Harmonizome dataset DisGeNET Gene-Disease Associations
Set type: disease
Association: gene-disease associations curated from genetic association studies
Measurement: genetic association by data aggregation from genome-wide association and other genetic association studies

A filariasis that involves parasitic infection caused by the nematode Onchocerca volvulus, which is transmitted to humans through the bite of a blackfly of the genus Simulium. The worms spread throughout the body and, when they die, cause intense itching and a strong immune system response that can destroy nearby tissue. The symptoms include pruritus, dermatitis, blindness, onchocercomata (subcutaneous nodules), and lymphadenopathy. (Human Disease Ontology, DOID_11678)

Genes (19):
LRP2, IL2, GPT2, IL13, IL4, SOSTDC1, RNASE13, HLA-DQA1, HSPD1, IL5, GSTA1, MCF2L, FKBP4, FCGR2A, IL10, CALR, HPGDS, RALA, HNF4A

Link: https://www.disgenet.org/browser/0/1/0/C0029001
